Organism: Mus musculus
Source: Rat Genome Database disease ontology annotations
Evidence codes: IAGP association of genotype and phenotype; ISO sequence orthology

Genes annotated directly (3):
- Chrna7 (cholinergic receptor, nicotinic, alpha polypeptide 7): ISO from CTD; ISO from ClinVar PMID:25741868
- Otud7a (OTU domain containing 7A): IAGP from MouseDO
- Klf13 (Kruppel-like transcription factor 13): ISO from CTD

Disease: chromosome 15q13.3 microdeletion syndrome
A chromosomal deletion syndrome that is characterized by intellectual dsability, developmental delay, autism spectrum disorder and seizure, has material basis in autosomal dominant inheritance of partial deletion of the long arm of chromosome 15.
Identifier: DOID:0060394
Synonyms: 15q13.3 microdeletion; 15q13.3 microdeletion syndrome; chromosome 15q13.3 deletion syndrome
Parent terms: is a chromosomal deletion syndrome; is a intellectual disability; is a visual epilepsy
